# Kat5 (K(lysine) acetyltransferase 5)

Organism: Mus musculus
Source: TFLink, small-scale evidence

Targets (6):
- Pax6 (paired box 6): inferred by curator [TRRUST]; PMID 29087512, 22766506
- Nppa (natriuretic peptide type A): inferred by curator [TRRUST]; PMID 29087512, 16597624
- Col2a1 (collagen, type II, alpha 1): inferred by curator [TRRUST]; PMID 29087512, 18390577
- Trp53 (transformation related protein 53): chromatin immunoprecipitation assay, inferred by curator [GTRD, TRRUST]; PMID 24621507, 29087512, 27924024
- Tpt1 (tumor protein, translationally-controlled 1): inferred by curator [TRRUST]; PMID 18499675, 29087512
- Sox9 (SRY (sex determining region Y)-box 9): inferred by curator [TRRUST]; PMID 29087512, 18390577
